Disease: rectum adenocarcinoma
Species: Xenopus laevis
Database: Alliance of Genome Resources disease annotations
Description: A rectum cancer that derives from epithelial cells of glandular origin.
Identifier: DOID:1996
Synonyms: rectal adenocarcinoma
Parent terms: is a colorectal adenocarcinoma; is a large intestine adenocarcinoma; is a Rectum Carcinoma
Evidence codes: IEA electronic annotation

Associated genes (11):
- stat4.L (signal transducer and activator of transcription 4 L homeolog): implicated via orthology, IEA based on STAT4 (Hsa)
- kdm6a.L (lysine demethylase 6A L homeolog): marker via orthology, IEA based on KDM6A (Hsa)
- stat3.L (signal transducer and activator of transcription 3 gene 1 L homeolog): implicated via orthology, IEA based on STAT3 (Hsa)
- eef2.S (eukaryotic translation elongation factor 2, gene 1 S homeolog): marker via orthology, IEA based on EEF2 (Hsa)
- slc7a5.L (solute carrier family 7 member 5 L homeolog): marker via orthology, IEA based on SLC7A5 (Hsa)
- eef2.L (eukaryotic translation elongation factor 2, gene 1 L homeolog): marker via orthology, IEA based on EEF2 (Hsa)
- stat6.S (signal transducer and activator of transcription 6 S homeolog): implicated via orthology, IEA based on STAT6 (Hsa)
- slc7a5.S (solute carrier family 7 member 5 S homeolog): marker via orthology, IEA based on SLC7A5 (Hsa)
- kdm6a.S (lysine demethylase 6A S homeolog): marker via orthology, IEA based on KDM6A (Hsa)
- stat6.L (signal transducer and activator of transcription 6 L homeolog): implicated via orthology, IEA based on STAT6 (Hsa)
- eef2.2.S (eukaryotic translation elongation factor 2, gene 2 S homeolog): marker via orthology, IEA based on EEF2 (Hsa)
